Organism: Homo sapiens
Source: Enrichr library Rummagene signatures
Set type: gene sets mined from supplementary tables of open-access papers
Resource: https://rummagene.com/

Labelled up (53):
ABLIM1, ACP6, ADM, ALDH1A3, APOL6, AQP3, BCAS1, BHLHE41, BMPR1B, CAPN13, CAPN2, CD109, CYLD, DCBLD2, DUSP4, FBXO32, FUT9, GJA1, HLA-DRB1, HLA-DRB3, HLA-DRB4, HLA-DRB5, HS3ST5, IGFBP5, KRT7,
LAMC2, LFNG, LIF, LRIG3, LTBP2, NDRG1, NPR1, NRP2, PARM1, PGM2L1, PITX1, PSD3, RAP2B, RIPK4, SAMD12, SEMA5A, SH3PXD2A, SIGLEC15, SOX9, TNFAIP2, TNFAIP3, TNS4, TRAK1, TRIM2, TRIM38,
TXNIP, WLS, ZNF462

Gene set: PMC9533694-MOL2-16-3410-s006.xlsx-CircRNA Up mRNA Up Fig7-Gene Name
Study: PMC9533694
